# WAY-299818

Organism: Homo sapiens
Source: Probes & Drugs

Targets (12):
- ALOX15 (arachidonate 15-lipoxygenase): biochemical pActivity 5.6
- FFP: biochemical pActivity 4.35
- FTL (ferritin light chain): biochemical pActivity 4.45
- HBB (hemoglobin subunit beta): biochemical pActivity 4.6
- HSD17B10 (hydroxysteroid 17-beta dehydrogenase 10): biochemical pActivity 4.5
- IMPA1 (inositol monophosphatase 1): biochemical pActivity 4.85
- KMT2A (lysine methyltransferase 2A): biochemical pActivity 4.45
- LMNA (lamin A/C): biochemical pActivity 4.45
- MAPT (microtubule associated protein tau): biochemical pActivity 4.65
- MEN1 (menin 1): biochemical pActivity 4.45
- NPSR1 (neuropeptide S receptor 1): biochemical pActivity 4.9
- RORC (RAR related orphan receptor C): biochemical pActivity 4.75
